Organism: Homo sapiens
Source: Probes & Drugs

Targets (11):
- ADRA2A (adrenoceptor alpha 2A): cellular pActivity 5.21
- ADRA2C (adrenoceptor alpha 2C): biochemical pActivity 4.89
- CYP2D6 (cytochrome P450 family 2 subfamily D member 6 (gene/pseudogene)): biochemical pActivity 5.1
- EBP (EBP cholestenol delta-isomerase): biochemical pActivity 7.22
- HRH3 (histamine receptor H3): biochemical pActivity 4.7
- HTR1A (5-hydroxytryptamine receptor 1A): cellular pActivity 4.54
- KCNH2 (potassium voltage-gated channel subfamily H member 2): biochemical pActivity 5.58
- KCNH6 (potassium voltage-gated channel subfamily H member 6): biochemical pActivity 5.15
- LMNA (lamin A/C): biochemical pActivity 6.5
- OPRK1 (opioid receptor kappa 1): biochemical pActivity 5.37
- SIGMAR1 (sigma receptor chaperone 1): biochemical pActivity 5.89; cellular pActivity 5.85

Compound: BUFLOMEDIL
